microRNA set: ACAACUC
Species: Sus scrofa
Database: miEAA, miRBase Seed family mature

microRNAs (1):
ssc-miR-10388
